# Syndromic microphthalmia type 5 ORPHA:178364

Organism: Homo sapiens
Source: Enrichr library Orphanet Augmented 2021
Set type: genes associated with a disease
Resource: http://www.orphadata.org/

Genes (101):
- CDX4 (caudal type homeobox 4)
- IGDCC3 (immunoglobulin superfamily DCC subclass member 3)
- SLC35F1 (solute carrier family 35 member F1)
- FBN3 (fibrillin 3)
- GET1P1 (GET1 pseudogene 1)
- TUBB2B (tubulin beta 2B class IIb)
- RCOR2 (REST corepressor 2)
- VANGL2 (VANGL planar cell polarity protein 2)
- PHC1 (polyhomeotic homolog 1)
- FGF4 (fibroblast growth factor 4)
- ECEL1 (endothelin converting enzyme like 1)
- ART5 (ADP-ribosyltransferase 5)
- UGT3A2 (UDP glycosyltransferase family 3 member A2)
- MYO3A (myosin IIIA)
- LINGO1 (leucine rich repeat and Ig domain containing 1)
- ZIC3 (Zic family zinc finger 3)
- CRYGEP (crystallin gamma E, pseudogene)
- HES3 (hes family bHLH transcription factor 3)
- SLC7A3 (solute carrier family 7 member 3)
- OLIG3 (oligodendrocyte transcription factor 3)
- RND2 (Rho family GTPase 2)
- ZIC5 (Zic family zinc finger 5)
- TMEFF1 (transmembrane protein with EGF like and two follistatin like domains 1)
- SP8 (Sp8 transcription factor)
- SOX21 (SRY-box transcription factor 21)
- SHISAL2B (shisa like 2B)
- LIN28A (lin-28 RNA binding posttranscriptional regulator A)
- CNTNAP2 (contactin associated protein 2)
- NANOGP8 (Nanog homeobox retrogene P8)
- SEMA5B (semaphorin 5B)
- GUCA1A (guanylate cyclase activator 1A)
- TAFA4 (TAFA chemokine like family member 4)
- PCYT1B (phosphate cytidylyltransferase 1B, choline)
- UNC5D (unc-5 netrin receptor D)
- SYT6 (synaptotagmin 6)
- CECR2 (CECR2 histone acetyl-lysine reader)
- SALL2 (spalt like transcription factor 2)
- CACNG7 (calcium voltage-gated channel auxiliary subunit gamma 7)
- CRABP1 (cellular retinoic acid binding protein 1)
- CBLN1 (cerebellin 1 precursor)
- RAX (retina and anterior neural fold homeobox)
- ACVR2B (activin A receptor type 2B)
- GAL3ST3 (galactose-3-O-sulfotransferase 3)
- SELENOV (selenoprotein V)
- PTPRZ1 (protein tyrosine phosphatase receptor type Z1)
- NUDT10 (nudix hydrolase 10)
- GDF3 (growth differentiation factor 3)
- GPR50 (G protein-coupled receptor 50)
- OTX2 (orthodenticle homeobox 2)
- VRTN (vertebrae development associated)
- SPSB4 (splA/ryanodine receptor domain and SOCS box containing 4)
- MAGEL2 (MAGE family member L2)
- IGLON5 (IgLON family member 5)
- ADAMTS20 (ADAM metallopeptidase with thrombospondin type 1 motif 20)
- SOX2 (SRY-box transcription factor 2)
- KCNQ2 (potassium voltage-gated channel subfamily Q member 2)
- ZNF663P (zinc finger protein 663, pseudogene)
- FEZF1 (FEZ family zinc finger 1)
- NHLH2 (nescient helix-loop-helix 2)
- CENPVL1 (centromere protein V like 1)
- IRS4 (insulin receptor substrate 4)
- GAP43 (growth associated protein 43)
- MSI1 (musashi RNA binding protein 1)
- ZDHHC22 (zDHHC palmitoyltransferase 22)
- SALL3 (spalt like transcription factor 3)
- LRRN1 (leucine rich repeat neuronal 1)
- NKAIN1 (sodium/potassium transporting ATPase interacting 1)
- COL2A1 (collagen type II alpha 1 chain)
- MYCN (MYCN proto-oncogene, bHLH transcription factor)
- EPHA8 (EPH receptor A8)
- RTP1 (receptor transporter protein 1)
- ZSCAN10 (zinc finger and SCAN domain containing 10)
- HCN4 (hyperpolarization activated cyclic nucleotide gated potassium channel 4)
- CER1 (cerberus 1, DAN family BMP antagonist)
- KIF1A (kinesin family member 1A)
- CLDN6 (claudin 6)
- SOX3 (SRY-box transcription factor 3)
- CCKBR (cholecystokinin B receptor)
- CAMKV (CaM kinase like vesicle associated)
- SALL4 (spalt like transcription factor 4)
- RPRM (reprimo, TP53 dependent G2 arrest mediator homolog)
- CCDC177 (coiled-coil domain containing 177)
- TACR3 (tachykinin receptor 3)
- FOXI3 (forkhead box I3)
- PROKR1 (prokineticin receptor 1)
- TMSB15A (thymosin beta 15A)
- LEFTY2 (left-right determination factor 2)
- GRID2 (glutamate ionotropic receptor delta type subunit 2)
- CACNG5 (calcium voltage-gated channel auxiliary subunit gamma 5)
- COL26A1 (collagen type XXVI alpha 1 chain)
- CNMD (chondromodulin)
- BTBD17 (BTB domain containing 17)
- ST8SIA2 (ST8 alpha-N-acetyl-neuraminide alpha-2,8-sialyltransferase 2)
- PHF21B (PHD finger protein 21B)
- CYP26A1 (cytochrome P450 family 26 subfamily A member 1)
- IGFBPL1 (insulin like growth factor binding protein like 1)
- LIN28B (lin-28 RNA binding posttranscriptional regulator B)
- CFAP95 (cilia and flagella associated protein 95)
- ZIC2 (Zic family zinc finger 2)
- TRIM71 (tripartite motif containing 71)
- INA (internexin neuronal intermediate filament protein alpha)
